Organism: Homo sapiens
Source: GenCC gene-disease validity submissions

Genes (1):
- FAH (fumarylacetoacetate hydrolase): definitive (autosomal recessive, Ambry Genetics); definitive (autosomal recessive, ClinGen) PMID:2378356 PMID:7296877; strong (autosomal recessive, Labcorp Genetics (formerly Invitae)) PMID:276700 PMID:9101289; definitive (autosomal recessive, Laboratory for Molecular Medicine); 5 more

Disease: tyrosinemia type I
Identifier: MONDO:0010161
